Gene list: TG(16:1(9Z)/20:3n6/22:1(13Z))
Species: Homo sapiens
Database: Harmonizome dataset HMDB Metabolites of Enzymes
Link: http://www.hmdb.ca/metabolites/HMDB48814
Set type: metabolite
Association: protein-metabolite associations by manual literature curation
Measurement: association by literature curation

Genes (34):
APOA1 APOA4 APOA5 APOB APOC3 APOE CD36 CEL CES1 CETP CPT1A CPT1B CPT2 DGAT1 DGAT2 LIPA LIPC LIPE LIPF LIPG LPL MGLL MOGAT1 MOGAT2 MOGAT3
MTTP P4HB PLB1 PNLIP PNLIPRP1 PNLIPRP2 PNPLA3 PNPLA4 SLC27A1
